Organism: Homo sapiens
Source: Harmonizome dataset DISEASES Text-mining Gene-Disease Association Evidence Scores
Set type: disease
Association: gene-disease associations from automated text-mining of biomedical literature
Measurement: association by text-mining

Genes (40):
IL17C, IFNG, GLS, SYP, LIN28B, ENO1, SCP2, IL2, OSCAR, NES, MYCN, GLS2, FKBP1A, OLIG2, RAF1, MMP10, CTSA, SMARCB1, GFAP, MX1, FGD1, PPP1R12A, CCL4, HLA-B, NGF,
VIM, PIDD1, CA2, ENO2, NT5E, PYGB, PYGL, PYGM, MAP2, CALM3, CALM2, CALM1, GUSB, DNMT3B, AFP

Gene set: ependymoblastoma
